# COLORECTAL CANCER

Organism: Homo sapiens
Source: Enrichr library GWAS Catalog 2025
Set type: genes mapped to variants associated with a trait
Resource: https://www.ebi.ac.uk/gwas

Genes (132):
- ABCC2 (ATP binding cassette subfamily C member 2)
- ACAD10 (acyl-CoA dehydrogenase family member 10)
- ALDH7A1 (aldehyde dehydrogenase 7 family member A1)
- ATF1 (activating transcription factor 1)
- B9D2 (B9 domain containing 2)
- BMP2 (bone morphogenetic protein 2)
- BMP4 (bone morphogenetic protein 4)
- BRAP (BRCA1 associated protein)
- BTBD9 (BTB domain containing 9)
- CABLES2 (Cdk5 and Abl enzyme substrate 2)
- CATSPER3 (cation channel sperm associated 3)
- CBLN2 (cerebellin 2 precursor)
- CCDC190 (coiled-coil domain containing 190)
- CCND2 (cyclin D2)
- CD9 (CD9 molecule)
- CDC42 (cell division cycle 42)
- CDH1 (cadherin 1)
- CDKN1A (cyclin dependent kinase inhibitor 1A)
- CELF2 (CUGBP Elav-like family member 2)
- CFAP44 (cilia and flagella associated protein 44)
- CHRM3 (cholinergic receptor muscarinic 3)
- COX15 (cytochrome c oxidase assembly factor COX15)
- CRTC3 (CREB regulated transcription coactivator 3)
- CTNNB1 (catenin beta 1)
- CUBN (cubilin)
- CUTC (cutC copper transporter)
- CUX2 (cut like homeobox 2)
- CXCR4 (C-X-C motif chemokine receptor 4)
- CYP17A1 (cytochrome P450 family 17 subfamily A member 1)
- DCBLD1 (discoidin, CUB and LCCL domain containing 1)
- DENND5B (DENN domain containing 5B)
- DIP2B (DIP2 acetate--CoA ligase B (putative))
- DOCK3 (dedicator of cytokinesis 3)
- DUSP10 (dual specificity phosphatase 10)
- DYNLRB2 (dynein light chain roadblock-type 2)
- EIF3H (eukaryotic translation initiation factor 3 subunit H)
- ENTPD7 (ectonucleoside triphosphate diphosphohydrolase 7)
- EPS8L3 (EPS8 signaling adaptor L3)
- ERAP1 (endoplasmic reticulum aminopeptidase 1)
- ETV6 (ETS variant transcription factor 6)
- FADS1 (fatty acid desaturase 1)
- FADS2 (fatty acid desaturase 2)
- FEN1 (flap structure-specific endonuclease 1)
- FGF23 (fibroblast growth factor 23)
- FGF6 (fibroblast growth factor 6)
- FOXL1 (forkhead box L1)
- FSTL4 (follistatin like 4)
- FSTL5 (follistatin like 5)
- GATA3 (GATA binding protein 3)
- GLRX3 (glutaredoxin 3)
- GNAS (GNAS complex locus)
- GOPC (golgi associated PDZ and coiled-coil motif containing)
- GPATCH1 (G-patch domain containing 1)
- GREM1 (gremlin 1, DAN family BMP antagonist)
- HAO1 (hydroxyacid oxidase 1)
- HAPSTR1 (HUWE1 associated protein modifying stress responses)
- HERC2 (HECT and RLD domain containing E3 ubiquitin protein ligase 2)
- HLA-G (major histocompatibility complex, class I, G)
- HSPA12A (heat shock protein family A (Hsp70) member 12A)
- HTR1E (5-hydroxytryptamine receptor 1E)
- KCNIP4 (potassium voltage-gated channel interacting protein 4)
- KCNS3 (potassium voltage-gated channel modifier subfamily S member 3)
- KHDRBS3 (KH RNA binding domain containing, signal transduction associated 3)
- KLF12 (KLF transcription factor 12)
- KLF5 (KLF transcription factor 5)
- L1TD1 (LINE1 type transposase domain containing 1)
- LAMA5 (laminin subunit alpha 5)
- LAMC1 (laminin subunit gamma 1)
- LRIG1 (leucine rich repeats and immunoglobulin like domains 1)
- MACF1 (microtubule actin crosslinking factor 1)
- MAF (MAF bZIP transcription factor)
- MED13L (mediator complex subunit 13L)
- MPHOSPH8 (M-phase phosphoprotein 8)
- MRO (maestro)
- MYC (MYC proto-oncogene, bHLH transcription factor)
- MYNN (myoneurin)
- MYO16 (myosin XVI)
- MYRF (myelin regulatory factor)
- NABP1 (nucleic acid binding protein 1)
- NAF1 (nuclear assembly factor 1 ribonucleoprotein)
- NKX2-3 (NK2 homeobox 3)
- NOS1 (nitric oxide synthase 1)
- NOTCH4 (notch receptor 4)
- NXN (nucleoredoxin)
- PARP11 (poly(ADP-ribose) polymerase family member 11)
- PCBD2 (pterin-4 alpha-carbinolamine dehydratase 2)
- PHAX (phosphorylated adaptor for RNA export)
- PIRT (phosphoinositide interacting regulator of transient receptor potential channels)
- PITX1 (paired like homeodomain 1)
- PIWIL4 (piwi like RNA-mediated gene silencing 4)
- PLCB1 (phospholipase C beta 1)
- PLEKHG6 (pleckstrin homology and RhoGEF domain containing G6)
- PNKD (PNKD metallo-beta-lactamase domain containing)
- POLD3 (DNA polymerase delta 3, accessory subunit)
- POU2AF3 (POU class 2 homeobox associating factor 3)
- POU5F1B (POU class 5 homeobox 1B)
- PPP1R21 (protein phosphatase 1 regulatory subunit 21)
- PREX1 (phosphatidylinositol-3,4,5-trisphosphate dependent Rac exchange factor 1)
- PRICKLE1 (prickle planar cell polarity protein 1)
- PTGDR (prostaglandin D2 receptor)
- PTPN1 (protein tyrosine phosphatase non-receptor type 1)
- RAD51AP1 (RAD51 associated protein 1)
- RHPN2 (rhophilin Rho GTPase binding protein 2)
- RNF4 (ring finger protein 4)
- RPS21 (ribosomal protein S21)
- SCG5 (secretogranin V)
- SH2B3 (SH2B adaptor protein 3)
- SHROOM2 (shroom family member 2)
- SLC22A3 (solute carrier family 22 member 3)
- SLC25A26 (solute carrier family 25 member 26)
- SLC25A28 (solute carrier family 25 member 28)
- SLCO2A1 (solute carrier organic anion transporter family member 2A1)
- SMAD7 (SMAD family member 7)
- SNX31 (sorting nexin 31)
- SPSB2 (splA/ryanodine receptor domain and SOCS box containing 2)
- ST6GALNAC2 (ST6 N-acetylgalactosaminide alpha-2,6-sialyltransferase 2)
- SYMPK (symplekin scaffold protein)
- TBX3 (T-box transcription factor 3)
- TCF7L2 (transcription factor 7 like 2)
- TERT (telomerase reverse transcriptase)
- TFEB (transcription factor EB)
- TGFB1 (transforming growth factor beta 1)
- THRB (thyroid hormone receptor beta)
- TIGAR (TP53 induced glycolysis regulatory phosphatase)
- TMBIM1 (transmembrane BAX inhibitor motif containing 1)
- TMEM170B (transmembrane protein 170B)
- TNFRSF1A (TNF receptor superfamily member 1A)
- TOX2 (TOX high mobility group box family member 2)
- VTI1A (vesicle transport through interaction with t-SNAREs 1A)
- WNT4 (Wnt family member 4)
- WWOX (WW domain containing oxidoreductase)
- ZMIZ1 (zinc finger MIZ-type containing 1)
